positive regulation of cell activation
Macaca mulatta, Gene Ontology annotations

Any process that activates or increases the frequency, rate or extent of activation.

Identifier: GO:0050867
Synonyms: up regulation of cell activation; up-regulation of cell activation; upregulation of cell activation
Parent terms: is a positive regulation of cellular process; is a regulation of cell activation; is a positive regulation of multicellular organismal process
Regulates: positively regulates cell activation
Child terms with annotated genes: positive regulation of leukocyte activation (219); positive regulation of platelet activation (8); positive regulation of satellite cell activation involved in skeletal muscle regeneration (2); positive regulation of hepatic stellate cell activation (1)
Aspect: biological process
Evidence codes: IEA electronic annotation

Genes annotated directly (2):
- JAK2 (Janus kinase 2): involved in, IEA
- LILRA5 (leukocyte immunoglobulin like receptor A5): involved in, IEA

Further genes annotated to more specific terms (227):
A0A5F8A5R9, A0A5F8AH81, A0A5F8AMA2, A0A5F8ASX1, ABL1, AGER, AIF1, AMBRA1, ANXA1, AP3B1, ATP11C, AXL, B2M, B7, BCL2, BCL6, BRD2, CAPN3, CARD11, CBFB, CCDC88B, CCL5, CCR2, CCR7, CD160,
CD1D, CD200, CD209, CD226, CD274, CD276, CD28, CD320, CD38, CD3E, CD40LG, CD46, CD47, CD5, CD6, CD74, CD80, CD81, CLEC7A, COMMD3, CYRIB, DDRGK1, DOCK8, DPP4, DUSP10,
EP300, EPHB2, F7DKI0, FADD, FBXO38, FCHO1, FCRL3, FGF10, FGR, FOXO3, FOXP3, FYN, GAS6, GATA3, GLI3, GP1BB, GP5, GP9, GPR183, HAVCR2, HHLA2, HMCES, HSPD1, ICOS, ICOSLG,
IGF1, IGF2, IGFBP2, IHH, IL12A, IL12B, IL12RB1, IL13, IL15, IL18, IL1A, IL1B, IL2, IL21, IL23A, IL2RA, IL33, IL33R, IL36B, IL4, IL4I1, IL4R, IL6, IL6ST, INPP5D,
IRS2, KARS1, KAT5, KLHL25, KMT5C, LBP, LCK, LEP, LOC114670534, LOC114675520, LOC114678803, LOC693438, LOC715912, LOC716034, MAD2L2, MALT1, MAMU-DMA, MAMU-DOA, MAMU-DPA, Mamu-DPA1, MAMU-DRA, MAMU-DRB1, MAMU-E, MDK, MLH1,
MMP14, MSH2, NCK1, NCK2, NCKAP1L, NECTIN2, NFATC2, NKAP, NLRP3, NOD2, NR4A3, NXPE3, OPA1, PAXIP1, PCID2, PCK1, PEAR1, PIK3R6, PLA2G4A, PLPP6, PMS2, PRKAA1, PRKCQ, PRKCZ, PRKDC,
PTPN11, PTPN22, PTPN6, PTPRC, PYCARD, Q9BDM6, RAG1, RARA, RASAL3, RASGRP1, RHOA, RHOH, RIF1, RPS6KA1, RUNX3, SART1, SASH3, SELP, SH3KBP1, SHH, SHLD1, SIRPA, SOCS1, SOCS5, SOX13,
SOX15, SOX4, SPHK2, SPI1, SRC, STAP1, SVEP1, SYK, TAFA3, TAPBPL, TFRC, TGFB1, TGFBR2, THBS1, THY1, TLR4, TLR6, TLR9, TMIGD2, TNFRSF13C, TNFRSF14, TNFSF11, TNFSF12, TNFSF13, TNFSF13B,
TNFSF14, TNFSF4, TNFSF9, TNIP2, TP53BP1, TRAF6, TREM2, TTBK1, TYK2, TYROBP, VAV1, VAV3, VCAM1, VNN1, VSIR, WNT5A, XBP1, YES1, YWHAG, ZAP70, ZBTB1, ZBTB16, ZBTB7B, ZMIZ1, ZNF335,
ZP3, ZP4
